Relations of Homo sapiens AEBP2 in curated interaction databases, through Pathway Commons

AEBP2 interacts with APP (BioGRID) [PMID 21244100, 21832049]; ATXN3 (IntAct/BioGRID) [PMID 26186194, 28514442, 33961781]; BTRC (IntAct/BioGRID) [PMID 26091241, 28514442, 33961781]; EED (BIND/IntAct/DIP/BioGRID/HPRD) [PMID 15225548, 20075857, 21078963, 24981860, 26186194, 26496610 and 5 more]; ELAVL1 (BioGRID) [PMID 19322201]; EPOP (BioGRID) [PMID 24981860]; EZH1 (IntAct/DIP/BioGRID) [PMID 20075857, 24981860, 27705803, 33961781]; EZH2 (IntAct/DIP/BioGRID/HPRD) [PMID 15225548, 20075857, 21078963, 24457600, 24981860, 26186194 and 11 more]; FBXW11 (BioGRID) [PMID 25332235, 25515538]; FTL (BioGRID) [PMID 33961781]; H1-1 (BioGRID) [PMID 16431907]; H1-2 (BioGRID) [PMID 16431907]; HDAC2 (DIP) [PMID 20075857]; HMBOX1 (IntAct/BioGRID) [PMID 25416956, 32296183]; JARID2 (IntAct/DIP/BioGRID) [PMID 20075857, 24981860, 26186194, 27705803, 28514442, 29348366 and 1 more]; JMJD6 (IntAct/BioGRID) [PMID 23455924]; KBTBD7 (BioGRID) [PMID 26186194]; KMT5A (BioGRID) [PMID 12351676]; KRTAP10-8 (IntAct/BioGRID) [PMID 32296183]; LACRT (IntAct/BioGRID) [PMID 27705803]; LCOR (BioGRID) [PMID 24981860]; LDOC1 (IntAct/BioGRID/HPRD) [PMID 16189514, 31515488, 32296183]; LGALS7 (IntAct/BioGRID) [PMID 27705803]; LGALS7B (IntAct/BioGRID) [PMID 27705803]; LTF (IntAct/BioGRID) [PMID 27705803].
AEBP2 interacts with MDFI (IntAct/BioGRID) [PMID 32296183]; MTF2 (BioGRID) [PMID 24981860]; PHB2 (IntAct/BioGRID) [PMID 30021884]; PHF1 (BioGRID) [PMID 24981860]; PHF19 (BioGRID) [PMID 24981860]; PICK1 (IntAct/BioGRID) [PMID 32296183]; PIGR (IntAct/BioGRID) [PMID 27705803]; PIP (IntAct/BioGRID) [PMID 27705803]; RALYL (IntAct/BioGRID) [PMID 16189514]; RBBP4 (BIND/IntAct/DIP/BioGRID/HPRD) [PMID 15225548, 20075857, 21078963, 24981860, 27705803, 29348366 and 2 more]; RBBP7 (IntAct/DIP/BioGRID) [PMID 20075857, 26186194, 27705803, 28514442, 33961781]; RNF139 (HPRD) [PMID 16189514]; RPL39 (IntAct/BioGRID) [PMID 27705803]; S100A7 (IntAct/BioGRID) [PMID 27705803]; SCGB2A1 (IntAct/BioGRID) [PMID 27705803]; SUZ12 (BIND/IntAct/DIP/BioGRID/HPRD) [PMID 15225548, 20075857, 21078963, 24457600, 24981860, 26186194 and 8 more]; THAP1 (BioGRID) [PMID 21516116]; TNFRSF1B (BioGRID) [PMID 33961781]; TRIM55 (IntAct/BioGRID) [PMID 31391242]; TRIM63 (IntAct/BioGRID) [PMID 31391242]; TSPYL2 (IntAct/BioGRID) [PMID 32296183]; TTC9C (IntAct/BioGRID) [PMID 30021884]; ZNF408 (IntAct/BioGRID) [PMID 32296183].
AEBP2 is in a complex with EED (IntAct/CORUM) [PMID 12351676, 14681455, 27121947, 29348366, 33514705, 34680880]; EZH1 (IntAct) [PMID 14681455, 33514705, 34680880]; EZH2 (IntAct/CORUM) [PMID 12351676, 14681455, 27121947, 29348366, 33514705, 34680880]; JARID2 (IntAct) [PMID 14681455, 27121947, 29348366, 33514705, 34680880]; RBBP4 (IntAct/CORUM) [PMID 12351676, 14681455, 27121947, 29348366, 33514705, 34680880]; RBBP7 (IntAct) [PMID 14681455, 29348366, 33514705, 34680880]; SUZ12 (IntAct/CORUM) [PMID 12351676, 14681455, 27121947, 29348366, 33514705, 34680880].